Organism: Canis lupus familiaris
Source: Gene Ontology annotations
Aspect: cellular component
Evidence codes: IBA biological aspect of ancestor; IEA electronic annotation

Genes annotated directly (3):
- TAOK2 (TAO kinase 2): located in, IEA
- COBL (cordon-bleu WH2 repeat protein): is active in, IBA | located in, IEA
- HSP90AA1 (heat shock protein 90 alpha family class A member 1): located in, IEA

GO term: dendritic growth cone
The migrating motile tip of a growing nerve cell dendrite.
Identifier: GO:0044294
Synonyms: dendrite growth cone
Parent terms: is a growth cone; is a dendrite terminus
